# WAY-639019

Organism: Homo sapiens
Source: Probes & Drugs

Targets (7):
- FFP: biochemical pActivity 4.65
- POLB (DNA polymerase beta): biochemical pActivity 5.1
- ESR1 (estrogen receptor 1): biochemical pActivity 5.28
- MAPT (microtubule associated protein tau): biochemical pActivity 4.65
- NPSR1 (neuropeptide S receptor 1): biochemical pActivity 6.3
- ALDH1A1 (aldehyde dehydrogenase 1 family member A1): biochemical pActivity 4.7
- NR4A1 (nuclear receptor subfamily 4 group A member 1): biochemical pActivity 4.44
